Curated Gene Ontology annotations of one organism
Evidence codes: ISS sequence or structural similarity

NADH dehydrogenase (ubiquinone) activity (molecular function, GO:0008137)
- MT-ND4L (NADH-ubiquinone oxidoreductase chain 4L): enables, ISS

mitochondrial inner membrane (cellular component, GO:0005743)
- MT-ND4L: located in, ISS
- MT-CYB (Cytochrome b): located in, ISS

respiratory chain complex I (cellular component, GO:0045271)
- MT-ND4L: part of, ISS

Organism: Chiroderma villosum
